Organism: Drosophila melanogaster
Source: Alliance of Genome Resources disease annotations
Further genes annotated only to more specific terms: 1654
Evidence codes: IEA electronic annotation

Associated genes (85):
- 128up (upstream of RpIII128): implicated via orthology, IEA based on DRG1 (Hsa)
- 5-HT2B (5-hydroxytryptamine (serotonin) receptor 2B): marker via orthology, IEA based on Htr2a (Rno)
- AdoR (Adenosine receptor): implicated via orthology, IEA based on Adora1 (Rno)
- AGO1 (Argonaute-1): implicated via orthology, IEA based on AGO2 (Hsa)
- anox (anorexia): implicated via orthology, IEA based on ACBD6 (Hsa)
- AP-1gamma (Adaptor Protein complex 1, gamma subunit): implicated via orthology, IEA based on AP1G1 (Hsa)
- AstC-R2 (Allatostatin C receptor 2): implicated via orthology, IEA based on Oprl1 (Rno); IEA based on OPRD1 (Hsa) | marker via orthology, IEA based on Oprd1 (Rno), Oprk1 (Rno), Oprm1 (Rno)
- cact (cactus): marker via orthology, IEA based on Nfkbia (Rno)
- Ccdc39 (Coiled-coil domain containing protein 39): implicated via orthology, IEA based on Ccdc39 (Rno)
- CG10674 (uncharacterized protein): implicated via orthology, IEA based on WDR83OS (Hsa)
- CG14015 (uncharacterized protein): implicated via orthology, IEA based on MANEA (Hsa)
- CG16890 (uncharacterized protein): implicated via orthology, IEA based on FRA10AC1 (Hsa)
- CG17612 (uncharacterized protein): implicated via orthology, IEA based on ZNF668 (Hsa)
- CG2017 (uncharacterized protein): implicated via orthology, IEA based on GTPBP2 (Hsa)
- CG43373 (uncharacterized protein): implicated via orthology, IEA based on ADCY5 (Hsa)
- CG5098 (uncharacterized protein): implicated via orthology, IEA based on TCF20 (Hsa)
- CG5112 (uncharacterized protein): implicated via orthology, IEA based on Faah (Rno)
- CG5191 (uncharacterized protein): implicated via orthology, IEA based on Faah (Rno)
- CG6729 (uncharacterized protein): implicated via orthology, IEA based on SMG8 (Hsa)
- CG7611 (uncharacterized protein): implicated via orthology, IEA based on WDR26 (Hsa)
- CG7900 (uncharacterized protein): implicated via orthology, IEA based on Faah (Rno)
- CG7910 (uncharacterized protein): implicated via orthology, IEA based on Faah (Rno)
- CG8135 (uncharacterized protein): implicated via orthology, IEA based on LMBRD2 (Hsa)
- CG8372 (uncharacterized protein): implicated via orthology, IEA based on TMEM222 (Hsa)
- CG8839 (uncharacterized protein): implicated via orthology, IEA based on Faah (Rno)
- cic (capicua): implicated via orthology, IEA based on Cic (Mmu)
- Cirl (Calcium-independent receptor for alpha-latrotoxin): implicated via orthology, IEA based on ADGRL1 (Hsa)
- Creld (Cysteine rich with EGF like domains): implicated via orthology, IEA based on CRELD1 (Hsa)
- Dh44-R1 (Diuretic hormone 44 receptor 1): marker via orthology, IEA based on Crhr1 (Rno)
- Dh44-R2 (Diuretic hormone 44 receptor 2): marker via orthology, IEA based on Crhr1 (Rno)
- Dhc1 (Dynein heavy chain 1): implicated via orthology, IEA based on DNAH8 (Hsa)
- dlg1 (discs large 1): marker via orthology, IEA based on Dlg4 (Rno)
- dom (domino): implicated via orthology, IEA based on SRCAP (Hsa)
- Dop1R1 (Dopamine 1-like receptor 1): marker via orthology, IEA based on Drd1 (Rno)
- Dop2R (Dopamine 2-like receptor): marker via orthology, IEA based on Drd2 (Rno)
- Duba (Deubiquitinating enzyme A): implicated via orthology, IEA based on OTUD5 (Hsa)
- Egfr (Epidermal growth factor receptor): marker via orthology, IEA based on Erbb2 (Rno), Erbb4 (Rno)
- en (engrailed): implicated via orthology, IEA based on EN1 (Hsa)
- Fas2 (Fasciclin 2): marker via orthology, IEA based on Ncam1 (Rno)
- Gbeta13F (G protein beta subunit 13F): implicated via orthology, IEA based on GNB2 (Hsa)
- gek (genghis khan): implicated via orthology, IEA based on CDC42BPB (Hsa)
- GluRIA (Glutamate receptor IA): implicated via orthology, IEA based on GRIA4 (Hsa) | marker via orthology, IEA based on Gria2 (Rno)
- GluRIB (Glutamate receptor IB): implicated via orthology, IEA based on GRIA4 (Hsa) | marker via orthology, IEA based on Gria2 (Rno)
- Gnpat (Glyceronephosphate O-acyltransferase): implicated via orthology, IEA based on Gnpat (Mmu)
- HDAC4 (Histone deacetylase 4): implicated via orthology, IEA based on HDAC4 (Hsa)
- hiw (highwire): implicated via orthology, IEA based on MYCBP2 (Hsa)
- hop (hopscotch): implicated via orthology, IEA based on TYK2 (Hsa)
- htt (huntingtin): implicated via orthology, IEA based on HTT (Hsa)
- Kdm5 (Lysine demethylase 5): implicated via orthology, IEA based on KDM5A (Hsa)
- kl-3 (male fertility factor kl3): implicated via orthology, IEA based on DNAH8 (Hsa)
- kz (kurz): implicated via orthology, IEA based on DHX37 (Hsa)
- lig (lingerer): implicated via orthology, IEA based on UBAP2L (Hsa)
- Mi-2 (Mi-2): implicated via orthology, IEA based on CHD5 (Hsa)
- msl-2 (male-specific lethal 2): implicated via orthology, IEA based on MSL2 (Hsa)
- Ncc69 (sodium chloride cotransporter 69): implicated via orthology, IEA based on SLC12A2 (Hsa)
- nonA (no on or off transient A): implicated via orthology, IEA based on NONO (Hsa)
- nonA-l (nonA-like): implicated via orthology, IEA based on NONO (Hsa)
- Nos (Nitric oxide synthase): implicated via orthology, IEA based on NOS3 (Hsa)
- Nrx-IV (Neurexin IV): implicated via orthology, IEA based on CNTNAP2 (Hsa)
- Pak (p21-activated kinase): marker via orthology, IEA based on Pak1 (Rno)
- pic (piccolo): implicated via orthology, IEA based on DDB1 (Hsa)
- Pka-R1 (Protein kinase, cAMP-dependent, regulatory subunit type 1): implicated via orthology, IEA based on PRKAR1B (Hsa)
- PlexA (Plexin A): implicated via orthology, IEA based on PLXNA1 (Hsa)
- Polr2A (RNA polymerase II subunit A): implicated via orthology, IEA based on POLR2A (Hsa)
- Prps (Phosphoribosyl pyrophosphate synthetase): implicated via orthology, IEA based on PRPS1 (Hsa)
- Rac1 (Rac1): implicated via orthology, IEA based on RAC3 (Hsa)
- Rac2 (Rac2): implicated via orthology, IEA based on RAC3 (Hsa)
- rdx (roadkill): implicated via orthology, IEA based on SPOP (Hsa)
- Rpn5 (Regulatory particle non-ATPase 5): implicated via orthology, IEA based on PSMD12 (Hsa)
- sba (six-banded): implicated via orthology, IEA based on MBD5 (Hsa)
- SIDL (Shal Interactor of Di-Leucine Motif): implicated via orthology, IEA based on TRAPPC10 (Hsa)
- SK (small conductance calcium-activated potassium channel): implicated via orthology, IEA based on KCNN2 (Hsa)
- slo (slowpoke): implicated via orthology, IEA based on KCNMA1 (Hsa)
- snRNP-U1-70K (small ribonucleoprotein particle U1 subunit 70K): implicated via orthology, IEA based on SNRNP70 (Hsa)
- sol (small optic lobes): implicated via orthology, IEA based on CAPN15 (Hsa)
- Src42A (Src oncogene at 42A): marker via orthology, IEA based on Src (Rno)
- syd (sunday driver): implicated via orthology, IEA based on MAPK8IP3 (Hsa)
- Syt1 (Synaptotagmin 1): implicated via orthology, IEA based on SYT1 (Hsa)
- Syx1A (Syntaxin 1A): implicated via orthology, IEA based on Stx1a (Mmu)
- tna (tonalli): implicated via orthology, IEA based on ZMIZ1 (Hsa)
- Trhn (Tryptophan hydroxylase neuronal): marker via orthology, IEA based on Tph1 (Rno), Tph2 (Rno)
- Usp7 (Ubiquitin-specific protease 7): implicated via orthology, IEA based on USP7 (Hsa)
- vimar (visceral mesodermal armadillo-repeats): implicated via orthology, IEA based on RAP1GDS1 (Hsa)
- vn (vein): implicated via orthology, IEA based on Nrg1 (Rno)
- Yif1 (Yip1-interacting factor 1): implicated via orthology, IEA based on YIF1B (Hsa)

Disease: disease of mental health
A disease that involves a psychological or behavioral pattern generally associated with subjective distress or disability that occurs in an individual, and which are not a part of normal development or culture.
Identifier: DOID:150
Synonyms: behavior disorders; Mental Disorder; mental disorders; Psychiatric Diagnosis; severe mental disorder; severe mental disorders
Parent terms: is a brain disease
Child terms with annotated genes: developmental disorder of mental health (918); sexual health disorder (1); impulse control disorder (2); personality disorder (13); cognitive disorder (734); substance-related disorder (486); somatoform disorder (6); sleep disorder (82); eating disorder (11); Schizophrenia Spectrum and Other Psychotic Disorders (218); Neurodevelopmental Disorders (936); Trauma and Stressor Related Disorders (9); Motor Disorders (1)
